serotonin-activated cation-selective channel complex
Bos taurus, Gene Ontology annotations

A protein complex which is capable of serotonin-activated cation-selective channel activity. Mainly found in pre- and postsynaptic membranes of the brain and gastrointestinal tract. Depending on its location it transports Ca2+, Mg2+, Na+ or K+. It is always a pentamer, containing at least the 5HT3A subunit forming 5HT3A homopentamers or 5HT3A/B heteropentamers. In human, 5HT3A/C, A/D and A/E heteropentamers also exist.

Identifier: GO:1904602
Synonyms: 5-HT-3 receptor complex; 5-HT3 receptor complex; 5-hydroxytryptamine receptor 3 complex; 5HT3 receptor complex
Parent terms: is a cation channel complex; is a serotonin receptor complex; is a neurotransmitter receptor complex
Aspect: cellular component
Evidence codes: IBA biological aspect of ancestor; IEA electronic annotation

Genes annotated directly (2):
- HTR3A (5-hydroxytryptamine receptor 3A): part of, IBA; IEA
- HTR3B (5-hydroxytryptamine receptor 3B): part of, IBA; IEA
